Organism: Homo sapiens
Source: Harmonizome dataset NURSA Protein Complexes
Set type: protein complex
Association: protein-protein complex associations by identification of protein in complex recovered using IP-MS
Measurement: protein complex by immuno-precipitation followed by mass spectrometry

Genes (39):
B3GLCT, BICD2, BRD4, CCAR2, EEF1A1, EXOSC5, FAM76A, FLNA, HNRNPK, HSPA1A, HSPA1B, HSPA1L, HSPA2, HSPA5, HSPA6, HSPA8, HSPD1, LMNA, MYH9, RARS1, RFC3, RPL11, RUVBL2, SMARCE1, TAB1,
TEFM, TOP2A, TRIM16, TRIM16L, TRIM21, TRIM27, TUBA1C, TUBA3E, TUBB, TUBB2A, TUBB3, TUBB4B, TUBB6, UBQLN1

Gene set: BL4917 (TRIM16)
